# cellular response to calcium ion

Organism: Pseudomonas aeruginosa PAO1
Source: Gene Ontology annotations
Aspect: biological process
Evidence codes: IDA direct assay; IMP mutant phenotype

Any process that results in a change in state or activity of a cell (in terms of movement, secretion, enzyme production, gene expression, etc.) as a result of a calcium ion stimulus.

Genes annotated directly (3):
- exsD (hypothetical protein): involved in, IMP PMID:12421316
- PA1711 (hypothetical protein): involved in, IDA PMID:15911752
- PA4107 (hypothetical protein): involved in, IMP PMID:24918783

Identifier: GO:0071277
Synonyms: cellular response to Ca2+ ion
Parent terms: is a response to calcium ion; is a cellular response to metal ion
